Compound: CYCLOTHIAZIDE
Species: Homo sapiens
Database: DGIdb

Targets (8):
- CA2 (carbonic anhydrase 2): TTD
- FXYD2 (FXYD domain containing ion transport regulator 2): TEND, TdgClinicalTrial
- GRIA1 (glutamate ionotropic receptor AMPA type subunit 1): modulator; GuideToPharmacology
- GRIA2 (glutamate ionotropic receptor AMPA type subunit 2): modulator; GuideToPharmacology
- GRIA3 (glutamate ionotropic receptor AMPA type subunit 3): modulator; GuideToPharmacology
- GRIA4 (glutamate ionotropic receptor AMPA type subunit 4): modulator; GuideToPharmacology
- RECQL (RecQ like helicase): DTC
- SLC12A3 (solute carrier family 12 member 3): inhibitor; ChEMBL, GuideToPharmacology
